# LINC00667

Organism: Homo sapiens
Source: miEAA, NPInter mature

microRNAs (46):
hsa-miR-410-3p hsa-miR-433-3p hsa-miR-96-5p hsa-miR-200c-3p hsa-miR-20b-3p hsa-miR-142-3p hsa-miR-154-3p hsa-miR-29a-5p hsa-miR-9-5p hsa-miR-495-3p hsa-miR-491-3p hsa-miR-5688 hsa-miR-3666 hsa-miR-449a hsa-miR-3167 hsa-miR-4782-5p hsa-miR-365a-3p hsa-miR-429 hsa-miR-340-5p hsa-miR-3129-5p hsa-miR-140-3p hsa-miR-181b-3p hsa-miR-200b-5p hsa-miR-19b-1-5p hsa-miR-520d-5p
hsa-miR-6088 hsa-miR-7-2-3p hsa-miR-876-5p hsa-miR-130a-3p hsa-miR-382-5p hsa-miR-29b-2-5p hsa-miR-449b-3p hsa-miR-877-3p hsa-miR-301b-3p hsa-miR-296-3p hsa-miR-301a-3p hsa-miR-4262 hsa-miR-143-3p hsa-miR-129-5p hsa-miR-455-3p hsa-miR-4770 hsa-miR-3139 hsa-miR-5590-3p hsa-miR-409-5p hsa-miR-219a-5p hsa-miR-365b-3p
